# outer limiting membrane

Organism: Danio rerio
Source: Alliance of Genome Resources curated wild-type expression
Aspect: zebrafish anatomy

Layer that separates the inner segment portions of the photo receptors from their cell nucleus.

Genes expressed here (8):
- cdh2 (cadherin 2, type 1, N-cadherin (neuronal)): (Adult, immunohistochemistry) PMID:24154521
- clrn1 (clarin 1): (Larval:Protruding-mouth, immunohistochemistry) PMID:24045267; (Adult, immunohistochemistry) PMID:24045267; 2 more
- crb1 (crumbs cell polarity complex component 1): (Larval:Day 5, immunohistochemistry) PMID:32817065
- gamt (guanidinoacetate N-methyltransferase): (Adult, RNA in situ) PMID:20409172
- pard3ab (par-3 family cell polarity regulator alpha, b): (Larval:Day 5, immunohistochemistry) PMID:25144710; (Larval:Day 5, immunohistochemistry) PMID:15081374; 1 more
- pikfyve (phosphoinositide kinase, FYVE finger containing): (Larval:Protruding-mouth, RNA in situ) PMID:18558518; (Adult, RNA in situ) PMID:18558518
- scn1ba (sodium channel, voltage-gated, type I, beta a): (Larval:Protruding-mouth, immunohistochemistry) PMID:17623064; (Larval:Days 7-13, immunohistochemistry) PMID:17623064; 3 more
- slc6a8 (solute carrier family 6 member 8): (Adult, RNA in situ) PMID:20409172

Identifier: ZFA:0001331
Synonyms: external limiting membrane; outer limiting membranes
Parent terms: is a anatomical entity; is a acellular anatomical structure; part of retinal neural layer
